Rab guanyl-nucleotide exchange factor activity
Homo sapiens, miEAA, miRPathDB GO Molecular function mature

microRNAs (1):
hsa-miR-1263
